# mRNA 5'-diphosphatase activity

Organism: Caenorhabditis elegans
Source: Gene Ontology annotations
Aspect: molecular function
Evidence codes: IBA biological aspect of ancestor; ISS sequence or structural similarity

Catalysis of the removal of a 5' terminal diphosphate from the 5'-triphosphate end of an mRNA, leaving a 5'-monophosphate end.

Genes annotated directly (1):
- eol-1 (Decapping nuclease): enables, IBA; ISS PMID:25274815

Genes annotated directly: enables, IBA (9):
- M01G12.14 (Decapping nuclease)
- F07H5.10 (Decapping nuclease)
- Y47H10A.4 (Decapping nuclease)
- C37H5.14 (Decapping nuclease)
- M01G12.7 (Decapping nuclease)
- Y47H10A.5 (Decapping nuclease)
- Y47H10A.3 (Decapping nuclease)
- M01G12.9 (Decapping nuclease)
- dom-3 (Decapping nuclease dom-3)

Identifier: GO:0034353
Parent terms: is a polynucleotide 5'-phosphatase activity; is a pyrophosphatase activity; is a catalytic activity, acting on RNA
